spinal muscular atrophy, Jokela type
Saccharomyces cerevisiae S288C, Alliance of Genome Resources disease annotations

A spinal muscular atrophy that is characterized by adult-onset of muscle cramps and fasciculations affecting the proximal and distal muscles of the upper and lower limbs and that has material basis in heterozygous mutation in the CHCHD10 gene on chromosome 22q11.

Identifier: DOID:0081356
Synonyms: SMAJ
Parent terms: is a autosomal dominant disease; is a spinal muscular atrophy
Evidence codes: IEA electronic annotation; ISS sequence or structural similarity

Associated genes (1):
- MIX17 (Mix17p): implicated via orthology, IEA based on CHCHD10 (Hsa), Chchd2 (Dme) | implicated, ISS based on CHCHD10 (Hsa) PMID:37509182
